Organism: Homo sapiens
Source: Harmonizome dataset HMDB Metabolites of Enzymes
Set type: metabolite
Association: protein-metabolite associations by manual literature curation
Measurement: association by literature curation

Genes (39):
- PIGG (phosphatidylinositol glycan anchor biosynthesis class G (EMM blood group))
- PLEKHA8P1 (pleckstrin homology domain containing A8 pseudogene 1)
- PIGA (phosphatidylinositol glycan anchor biosynthesis class A)
- CD1A (CD1a molecule)
- PIGX (phosphatidylinositol glycan anchor biosynthesis class X)
- PIGV (phosphatidylinositol glycan anchor biosynthesis class V)
- CD1E (CD1e molecule)
- GPAA1 (glycosylphosphatidylinositol anchor attachment 1)
- PIGF (phosphatidylinositol glycan anchor biosynthesis class F)
- GLTPD2 (glycolipid transfer protein domain containing 2)
- PIGC (phosphatidylinositol glycan anchor biosynthesis class C)
- PIGN (phosphatidylinositol glycan anchor biosynthesis class N)
- CD1C (CD1c molecule)
- PIGP (phosphatidylinositol glycan anchor biosynthesis class P)
- PIGM (phosphatidylinositol glycan anchor biosynthesis class M)
- PIGO (phosphatidylinositol glycan anchor biosynthesis class O)
- NPC2 (NPC intracellular cholesterol transporter 2)
- GBGT1 (globoside alpha-1,3-N-acetylgalactosaminyltransferase 1 (FORS blood group))
- PIGY (phosphatidylinositol glycan anchor biosynthesis class Y)
- GBA2 (glucosylceramidase beta 2)
- CD1D (CD1d molecule)
- B3GNT5 (UDP-GlcNAc:betaGal beta-1,3-N-acetylglucosaminyltransferase 5)
- PIGZ (phosphatidylinositol glycan anchor biosynthesis class Z (Gwada blood group))
- PIGT (phosphatidylinositol glycan anchor biosynthesis class T)
- LBP (lipopolysaccharide binding protein)
- PIGH (phosphatidylinositol glycan anchor biosynthesis class H)
- PLEKHA8 (pleckstrin homology domain containing A8)
- PIGL (phosphatidylinositol glycan anchor biosynthesis class L)
- PIGQ (phosphatidylinositol glycan anchor biosynthesis class Q)
- GM2A (ganglioside GM2 activator)
- PIGK (phosphatidylinositol glycan anchor biosynthesis class K)
- CD1B (CD1b molecule)
- PIGU (phosphatidylinositol glycan anchor biosynthesis class U)
- GLTP (glycolipid transfer protein)
- CPTP (ceramide-1-phosphate transfer protein)
- B3GALT5 (beta-1,3-galactosyltransferase 5)
- PIGS (phosphatidylinositol glycan anchor biosynthesis class S)
- PIGB (phosphatidylinositol glycan anchor biosynthesis class B)
- PIGW (phosphatidylinositol glycan anchor biosynthesis class W)

Gene list: Ganglioside GT3 (d18:1/25:0)
Link: http://www.hmdb.ca/metabolites/HMDB12079
